Organism: Homo sapiens
Source: LncTarD

Positively regulated targets (1):
- TPT1 (tumor protein, translationally-controlled 1): Glioblastoma, ceRNA(miR-489-3p), cancer progression(+); PMID 30029885

Regulator (lncRNA or gene): LINC01446 (long independently transcribed non-coding RNA 1446)
